# Andersen-Tawil syndrome

Organism: Homo sapiens
Source: Alliance of Genome Resources disease annotations
Evidence codes: IAGP association of genotype and phenotype

A long QT syndrome that has material basis in autosomal dominant inheritance of a mutation in the KCNJ2 gene which disrupts the rhythm of the heart's lower chambers (ventricular arrhythmia) and results in an unusually small lower jaw (micrognathia), low-set ears, and an abnormal curvature of the fingers called clinodactyly.

Associated genes (1):
- KCNJ2 (potassium inwardly rectifying channel subfamily J member 2): implicated, IAGP

Identifier: DOID:0050434
Synonyms: Andersen cardiodysrhythmic periodic paralysis; Andersen cardiodysrythmic periodic paralysis; Andersen syndrome; ATS; long QT syndrome 7; LQT7
Parent terms: is a autosomal dominant disease; is a long QT syndrome
